Disease: Peritoneal Mesothelioma
Species: Homo sapiens
Database: DisGeNET, all sources
UMLS: C1377610
Class: Neoplastic Process

Score below 0.1, mostly text-mined (31):
- BAP1 (BRCA1 associated deubiquitinase 1)
- EGFR (epidermal growth factor receptor)
- TWIST1 (twist family bHLH transcription factor 1)
- ALK (ALK receptor tyrosine kinase)
- CD274 (CD274 molecule)
- ATM (ATM serine/threonine kinase)
- CDKN2A (cyclin dependent kinase inhibitor 2A)
- CEACAM5 (CEA cell adhesion molecule 5)
- E2F1 (E2F transcription factor 1)
- EPHB2 (EPH receptor B2)
- ESR2 (estrogen receptor 2)
- FUT4 (fucosyltransferase 4)
- MET (MET proto-oncogene, receptor tyrosine kinase)
- NF2 (NF2, moesin-ezrin-radixin like (MERLIN) tumor suppressor)
- PGR (progesterone receptor)
- MAPK1 (mitogen-activated protein kinase 1)
- MAPK13 (mitogen-activated protein kinase 13)
- RPE65 (retinoid isomerohydrolase RPE65)
- SDC1 (syndecan 1)
- TLR3 (toll like receptor 3)
- UVRAG (UV radiation resistance associated)
- PAX8 (paired box 8)
- TP63 (tumor protein p63)
- CKAP4 (cytoskeleton associated protein 4)
- SMUG1 (single-strand-selective monofunctional uracil-DNA glycosylase 1)
- KRT20 (keratin 20)
- KAZALD1 (Kazal type serine peptidase inhibitor domain 1)
- TRAF7 (TNF receptor associated factor 7)
- CDC50B (cell division cycle 50 P4-ATPase accessory subunit B)
- LIAT1 (ligand of ATE1)
- MIR34A (microRNA 34a)
